# 15-hydroxyprostaglandin-D dehydrogenase (NADP+) activity

Organism: Canis lupus familiaris
Source: Gene Ontology annotations
Aspect: molecular function
Evidence codes: IEA electronic annotation

Catalysis of the reaction: NADP+ + (5Z,13E)-(15S)-9-alpha,15-dihydroxy-11-oxoprosta-5,13-dienoate = NADPH + H+ + (5Z,13E)-9-alpha-hydroxy-11,15-dioxoprosta-5,13-dienoate.

Genes annotated directly (2):
- CBR3 (carbonyl reductase 3): enables, IEA
- LOC610164 (carbonyl reductase [NADPH] 1): enables, IEA

Identifier: GO:0047020
Parent terms: is a oxidoreductase activity, acting on the CH-OH group of donors, NAD or NADP as acceptor
